SUPM2
Homo sapiens, Harmonizome dataset CCLE Cell Line Gene CNV Profiles

Human anaplastic large cell lymphoma (ALCL) cell line; derived from the cerebrospinal fluid of a 5-year-old girl with refractory malignant histiocytosis. (BRENDA Tissue and Enzyme Source Ontology, BTO_0004775)

Set type: cell line
Association: gene-cell line associations by copy number variation of gene across cell lines
Measurement: copy number variation by microarray

High copy number (328):
C1orf74, TRAF3IP3, IRF6, HSD11B1, G0S2, UTP25, MIR4260, CAMK1G, LAMB3, CR2, PLXNA2, CD34, MIR29B2, LOC148696, MIR29C, CR1, CR1L, CD46, RD3, LINC00467, TRAF5, MIR1231, SLC30A1, NEK2, RCOR3,
MIR5191, SERTAD4-AS1, SERTAD4, TIMM17A, SHISA4, IPO9, LMOD1, SYT14, RNPEP, INTS7, LPGAT1, RPS10P7, ELF3, KCNH1, NAV1, PTPN7, GPR37L1, ARL8A, PTPRVP, UBE2T, HHAT, LGR6, IL19, CD55, RASSF5,
IL20, IL24, DYRK3, MAPKAPK2, IL10, C1orf116, PIGR, C4BPA, PFKFB2, C4BPB, FCAMR, FCMR, YOD1, ZBED6, FMOD, SNRPE, ADORA1, KDM5B, ZC3H11A, CYB5R1, OPTC, BTG2, BTG2-DT, LOC148709, MGAT4EP,
PCAT6, MYOG, REN, KISS1, ETNK2, GOLT1A, ADIPOR1, PRELP, CHIT1, CHI3L1, RABIF, LAX1, LINC00260, SNORA77, TMEM183A, ATP2B4, PPFIA4, LINC00628, MDM4, SLC45A3, PIK3C2B, LRRN2, LEMD1-AS1, SLC60A1, ELK4,
TMEM81, MIR135B, PPP1R15B, CNTN2, CDK18, RBBP5, KLHDC8A, LEMD1, LOC284578, NFASC, TMCC2, NUAK2, DSTYK, AVPR1B, LOC284581, SLC26A9, PM20D1, RUMY1, RAB29, SLC41A1, NUCKS1, SRGAP2, TMEM9, IGFN1, TNNT2,
LAD1, CSRP1, PHLDA3, TNNI1, MIR205, MIR205HG, BATF3, NENF, PACC1, SNORA16B, GARIN4, RPS6KC1, ATF3, PROX1, NSL1, LINC00538, TATDN3, SMYD2, FLVCR1, FLVCR1-DT, MIR3122, DTL, VASH2, ANGEL2, CENPF,
PPP1R12B, IKBKE, SOX13, LINC00303, EIF2D, KLHL12, CTSE, KIF21B, ASCL5, CACNA1S, PPP2R5A, PTPN14, SPATA45, CA5BP1, RHEX, PKP1, CAMSAP2, GPR25, INAVA, MYBPH, PLEKHA6, SNORA36B, MIR664A, IARS2, MIR194-1,
MIR215, AURKAP1, RAB3GAP2, TFE3, CCDC120, GPKOW, WDR45, KCND1, GRIPAP1, OTUD5, PRAF2, BPNT1, SLC30A10, EPRS1, RNU5F-1, FTSJ1, SLC38A5, PORCN, C1orf115, MARK1, LYPLAL1, LYPLAL1-AS1, TGFB2-AS1, GPATCH2, TGFB2,
KCTD3, PIM2, MAGIX, PQBP1, ERAS, TIMM17B, PCSK1N, SLC35A2, RRP15, EBP, WAS, GLOD5, WDR13, SUV39H1, RBM3, TBC1D25, LINC00210, HDAC6, GATA1, SSX5, SSX3, SSX1, ZNF81, CXXC1P1, UXT-AS1,
UXT, ZNF182, RGN, ARAF, TIMP1, MIR4769, ZNF41, CFP, ELK1, JADE3, RBM10, NDUFB11, USP11, CDK16, ZNF157, UBA1, SNORA11C, INE1, USH2A, ZNF630, SYN1, KCNK2, ESRRG, SSX6P, SYT2,
SPATA17, CTSLP2, SLC35B3, MIR4645, NRN1, HULC, F13A1, LOC100506207, FOXQ1, MIR3691, PPP1R3G, GMDS-DT, LYRM4, FOXF2, SSR1, SNRNP48, DSP, RPP40, SERPINB1, LINC01600, ECI2, PRP4K, FAM217A, FAM50B, TEX56P,
BMP6, SERPINB9P1, WRNIP1, TFAP2A-AS1, TFAP2A, TUBB2B, LOC100507194, TUBB2A, BPHL, CDYL, SERPINB6, LINC01011, SERPINB9, FOXC1, SCARNA27, EEF1E1, LINC00518, MIR5689, RREB1, EEF1E1-BLOC1S5, BLOC1S5, PIP5K1P1, TXNDC5, RIPK1, BLOC1S5-TXNDC5,
HTATSF1P2, NQO2, MYLK4, PSMG4, PXDC1, RIOK1, HUS1B, LOC285768, LY86-AS1, LY86, SPACA5B, IRF4, MAP10, NTPCR, TSNAX, GMDS, EGLN1, DISC2, FMN2, SIPA1L2, SPACA5, SNRPD2P2, LINC00582, SPRTN, EXOC8,
COL4A5, SUPT3H, SLC22A23

Low copy number (59):
- ARHGAP40 (Rho GTPase activating protein 40)
- SLC35B4 (solute carrier family 35 member B4)
- ZDHHC13 (zDHHC palmitoyltransferase 13)
- PGS1 (phosphatidylglycerophosphate synthase 1)
- LCE2B (late cornified envelope 2B)
- STS (steroid sulfatase)
- LYN (LYN proto-oncogene, Src family tyrosine kinase)
- WASHC2C (WASH complex subunit 2C)
- AGAP4 (ArfGAP with GTPase domain, ankyrin repeat and PH domain 4)
- TMEM229B (transmembrane protein 229B)
- MIR4767 (microRNA 4767)
- ARNT2 (aryl hydrocarbon receptor nuclear translocator 2)
- PGR (progesterone receptor)
- STAG2 (STAG2 cohesin complex component)
- TRG-AS1 (TRG antisense RNA 1)
- KANK1 (KN motif and ankyrin repeat domains 1)
- SRGAP2B (SLIT-ROBO Rho GTPase activating protein 2B)
- ANO6 (anoctamin 6)
- TMPRSS2 (transmembrane serine protease 2)
- STMND1 (stathmin domain containing 1)
- DEFA1 (defensin alpha 1)
- DEFA1B (defensin alpha 1B)
- DEFT1P (defensin theta 1, pseudogene)
- DEFT1P2 (defensin theta 1, pseudogene 2)
- PUDP (pseudouridine 5'-phosphatase)
- SND1 (staphylococcal nuclease and tudor domain containing 1)
- PDE4DIP (phosphodiesterase 4D interacting protein)
- MIR3155B (microRNA 3155b)
- MIR3155A (microRNA 3155a)
- FAM30A (family with sequence similarity 30 member A)
- MTRNR2L6 (MT-RNR2 like 6 (pseudogene))
- RBM17 (RNA binding motif protein 17)
- MECP2 (methyl-CpG binding protein 2)
- MIR718 (microRNA 718)
- IRAK1 (interleukin 1 receptor associated kinase 1)
- L1CAM (L1 cell adhesion molecule)
- MIR3202-2 (microRNA 3202-2)
- MIR3202-1 (microRNA 3202-1)
- MIR105-2 (microRNA 105-2)
- MIR105-1 (microRNA 105-1)
- MIR767 (microRNA 767)
- PRSS1 (serine protease 1)
- LOC653513 (phosphodiesterase 4D interacting protein-like)
- PFN1P2 (profilin 1 pseudogene 2)
- NBPF9 (NBPF member 9)
- TAFAZZIN (tafazzin, phospholipid-lysophospholipid transacylase)
- DNASE1L1 (deoxyribonuclease 1 like 1)
- GDI1 (GDP dissociation inhibitor 1)
- PLXNA3 (plexin A3)
- ATP6AP1 (ATPase H+ transporting accessory protein 1)
- SLC10A3 (solute carrier family 10 member 3)
- FAM50A (family with sequence similarity 50 member A)
- LAGE3 (L antigen family member 3)
- RPL10 (ribosomal protein L10)
- SNORA70 (small nucleolar RNA, H/ACA box 70)
- TMEM187 (transmembrane protein 187)
- GABRQ (gamma-aminobutyric acid type A receptor subunit theta)
- MAML2 (mastermind like transcriptional coactivator 2)
- MTMR1 (myotubularin related protein 1)
